Disease: Silverman-Handmaker type dyssegmental dysplasia
Species: Mus musculus
Database: Rat Genome Database disease ontology annotations
Description: An osteochondrodysplasia characterized by short-limbed dwarfism, anisospondyly, and neonatal lethality that has material basis in autosomal recessive inheritance of homozygous or compound heterozygous mutation in the gene encoding perlecan (HSPG2) on chromosome 1p36.
Identifier: DOID:0090032
Synonyms: anisospondylic camptomicromelic dwarfism; anisospondylic camptomicromelic dwarfism, Silverman-Handmaker type; DDSH; Dyssegmental dwarfism; Dyssegmental Dwarfism, Silverman-Handmaker Type; dyssegmental dysplasia
Parent terms: is a autosomal recessive disease; is a osteochondrodysplasia; is a Dwarfism
Evidence codes: IAGP association of genotype and phenotype; ISO sequence orthology

Genes annotated directly (1):
- Hspg2 (perlecan (heparan sulfate proteoglycan 2)): IAGP from MouseDO; ISO from OMIM; ISO from CTD PMID:11279527; 1 more
